Set: PMC9988762-43032 2022 1002 MOESM1 ESM.xlsx-Integrate DEGs PGR Gain Site-Gene Symbol PGR
Species: Homo sapiens
Database: Enrichr library Rummagene transcription factors
Study: PMC9988762
Set type: gene sets mined from supplementary tables of open-access papers
Resource: https://rummagene.com/

Genes (263):
ABHD17C, ACOX2, ADAMTS7, ADGRG3, AHDC1, AIP, AJAP1, AKAP8L, AKR1C1, AKR1C2, AKR1C3, AKR1C4, ALAD, ALDH1A3, ALDH4A1, ALG2, AMZ1, ANKRD54, APBA2, APBB1, ARAP1, ARF6, ARFGAP3, ARHGAP35, ARHGEF25,
ASB2, ATP11A, ATP1B2, B3GNT3, B4GALNT1, BCL11B, BDKRB2, BRI3BP, BTF3L4, CA11, CAMK2A, CAVIN3, CBX7, CCDC127, CCDC85C, CCDC9B, CCM2, CDH1, CHST15, CHSY1, CIZ1, CLIP2, CLIP3, CMTR2, CNDP2,
COLEC12, CORO6, COX7A1, CPNE6, CPXM1, CSF2RB, CSRP1, CTF1, CXCL14, CYB5R5, DCAF5, DCTN2, DENND4A, DERL1, DNAJB6, DTX3, EDNRB, EHMT2, ELK4, EMILIN1, EPHX1, ESAM, ESCO1, EXOC6, EXOSC3,
EXTL1, FAM219B, FASTKD1, FGG, FLNC, FXR2, FXYD3, GAS6, GATA3, GCH1, GDF11, GIGYF1, GIPC3, GNA14, GOLGA2, GOLGA3, GPANK1, GRIP2, H1-0, H3-3A, H3-5, HDGFL2, HFE, HHIPL1, HIF3A,
HIRIP3, HMCN2, HMOX1, HP, HPCAL1, HPD, HPR, HSD17B14, IL11RA, IL2RB, ILK, INMT, INO80E, IRAG1, ITGA11, ITGA7, ITPK1, ITPKC, KBTBD11, KCNK3, KCNMB1, KDM4A, KIF5C, KLC4, KLHDC8B,
KLHL23, KRT13, KRT17, KRT23, KRT7, LAD1, LAMA3, LAMB2, LAMB3, LCN2, LLGL1, LMOD1, LOXL4, LRP5, LRRC15, LRRC8A, MAN2A2, MAP7D1, MAPK13, MAPKBP1, MARCHF2, MCHR1, MEA1, MEF2D, MICALL1,
MIEF2, MLLT6, MOAP1, MOB2, MPRIP, MTCL2, MYH9, MYL6, MYO1D, NCS1, NID2, NKD1, NOL3, NPTX1, OLAH, OSM, PAQR7, PEDS1, PEDS1-UBE2V1, PFKP, PHLDA3, PIGW, PINK1, PKN1, PLA2G2D,
PLA2G5, PLEKHA6, PMF1, PMF1-BGLAP, PPP1R26, PRKDC, PRKX, PRKY, PRMT2, PRPF4, PSMD4, QRSL1, RAB11FIP3, RAB11FIP5, RBM38, REN, RET, RFX5, RIPOR3, RNF214, RORC, SACK1F, SCUBE1, SEC61B, SEMA5B,
SEPTIN8, SEPTIN9, SERINC2, SERPINB1, SERPINB9, SFMBT2, SH3GLB2, SHANK2, SIPA1L2, SLC26A2, SLC31A2, SLC44A3, SLC6A12, SLPI, SMAD6, SMG6, SNPH, SREBF2, SRF, ST14, ST3GAL3, SULT1B1, SV2B, SYNPO, TAGLN,
TENT5B, TFCP2L1, TGM2, THRA, TINAGL1, TMEM132B, TMEM154, TMEM219, TNFSF12, TNFSF12-TNFSF13, TNS1, TNS4, TOMM20, TRIM3, TSPAN15, TSPOAP1, TTPAL, TUBG2, TUFT1, TXNDC12, UBC, UBTF, UNC45A, VIPR1, VPS51,
VSIR, WBP2, WNT4, ZBTB47, ZC3H13, ZFP36L2, ZNF174, ZNF358, ZNF362, ZRSR2, ZRSR2P1, ZSCAN26, ZSWIM9
